# Sarcoma

Organism: Homo sapiens
Source: Harmonizome dataset CTD Gene-Disease Associations
Set type: disease
Association: gene-disease associations by manual literature curation
Measurement: association by literature curation

A usually aggressive malignant mesenchymal cell tumor most commonly arising from muscle, fat, fibrous tissue, bone, cartilage, and blood vessels. Sarcomas occur in both children and adults. The prognosis depends largely on the degree of differentiation (grade) of the tumor. Representative subtypes are liposarcoma, leiomyosarcoma, osteosarcoma, and chondrosarcoma.. A malignant mesenchymal neoplasm arising exclusively from the soft tissues. Representative examples include soft tissue sarcoma, extraosseous Ewing sarcoma/peripheral primitive neuroectodermal tumor, and malignant hemangiopericytoma.|Neoplasms developing from some structure of the connective and subcutaneous tissue. The concept does not refer to neoplasms located in connective or soft tissue.|A cancer that affects connective tissue resulting in mesoderm proliferation.|A malignant mesenchymal neoplasm arising from muscle tissue, adipose tissue, blood vessels, fibrous tissue, or other supportive tissues excluding the bones.|Type of cancer of the bone, cartilage, fat, muscle, blood vessels, or other connective or supportive tissue. (Experimental Factor Ontology, EFO_0000691)

Genes (516):
CSF2, GSTP1, PIK3CA, IFNG, TP53, MAML3, PAX3, MCL1, TNF, NF1, PRAME, BAX, CDK2, ERBB2, CYP1A1, MAPK14, CYP1A2, NQO1, IL6, TOP2A, PARP1, CYP1B1, CASP3, EPO, CASP9,
CDKN1A, BCL2, H2AX, CASP8, MGMT, BCL2L1, GADD45A, JUN, RELA, MAPK3, FAS, FASLG, TIMP1, ABCG2, PTGS2, HSPB1, IL1B, CCNA2, CCNB1, ABCC2, RB1, MAPK1, NFKBIA, TGFB1, AKT1,
ABCC1, S100P, NOS2, VEGFA, ABCB1, MDM2, BIRC5, XAF1, SOD2, EGFR, TYMP, MMP9, MAPK9, MAPK8, TYMS, SMAD3, BBC3, HMOX1, IGFBP4, APEX1, CAT, CYP3A4, SLC2A1, BUB3, CCN2,
IL2, RRM2, RRM2B, MPO, GPX3, CTNNB1, TNFRSF10A, CYP2E1, NFE2L2, F3, HDAC1, CHEK1, MMP2, ESR1, CDH1, DPYD, NKAIN1, XRCC5, VCAM1, CXCL12, KLK3, OAT, EPHX1, PCNA, FOS,
IL12B, ATF3, FAM171A1, LGALS3, HIF1A, CASP2, MYC, TGFBR2, VAV3, CASP6, XRCC6, IL10, GPX1, THBS1, NR1I2, CCND1, TFAP2A, CDKN2A, MMP1, ABCC5, BCL2L11, BAD, GSK3B, DDIT3, IER3,
CCND3, NPPA, SPP1, CSF1, PDK1, DCN, BAK1, BUB1B, RAMP1, ALB, NUPR1, IKBKB, CCNG2, IER5, AKR1B1, E2F1, MELK, PPARG, TNFSF10, BTG3, POR, COL1A1, TSC22D3, ERCC1, PROCR,
PMAIP1, CCNE1, NAIP, CD44, MT1E, CITED2, ERCC2, UBE2C, EPYC, NFKB1, EGF, NDC80, CYCS, POSTN, HSPE1, C1QA, PRKCD, CYB5A, CXCL8, KDM4B, PAH, MFGE8, AXL, PLAU, ALAS1,
SERPINE2, STAT3, COL6A3, PFKP, FILIP1L, BIK, PRNP, BIRC3, EDN1, ICAM1, NFYA, CDK1, HSD11B1, CALR, TAP1, ATP2A2, LDHA, MKI67, CDC25C, PRC1, FGF7, CDC20, PRKDC, ID3, PTEN,
G6PD, TUBB, PDIA4, DES, STIP1, NOS3, TERT, BCL2L12, IL4, GJA1, NPPB, NME1, KEAP1, BIRC2, BSCL2, CD274, CLU, CASP7, HERPUD1, CFLAR, PLA2G2A, FYN, XRCC1, SULF1, DNMT1,
HAMP, ERBB3, HSPA2, XIAP, CDKN1B, TCF7L2, FAM234B, DKK1, TNFRSF18, INSIG1, COL4A1, BRCA1, RUNX3, DUSP1, COL6A2, ST3GAL5, MPG, SOCS3, FASN, SGK1, HSD17B4, DCT, COL4A2, MYH7, IGFBP1,
KRAS, TRIM2, CHI3L1, EMP3, ARL6IP5, MAPT, SP1, AHR, ACTA2, GSTM1, TNC, UNG, PLK1, TP73, BID, UGT1A6, C3, RHOC, DIABLO, GFRA1, IGF1R, MMP3, CREM, SLC27A1, GCLM,
EGR1, CYP2D6, TNFRSF1B, RAB8A, AKR1C1, TNFRSF10B, IGFBP7, XRCC3, IL1A, CP, FN1, LGALS1, TRAF2, MCM2, EEF2, ABCC4, F2, UGT1A1, CRABP2, IGF1, SLC16A1, FLT1, RAF1, METRN, TMED3,
SMOX, FKBP5, HSPD1, PGR, TNFSF9, ACADL, FOXO3, FDFT1, IL23A, TFPI2, GAMT, AVP, ITGA2, ZFP36L1, SLC3A2, TNFRSF1A, IGFBP5, KLF6, TNNI3, RUNX1, RFC3, SPARC, MAPK10, FMOD, FSHB,
PPARD, ARHGDIA, BIRC7, FGF9, NGF, UPK1A, RPS6, MED13L, THNSL2, TTK, IDH2, FHL1, PLA2G4A, CD40, CYP11A1, VCAN, CELSR2, CCAR1, CTNND2, PAIP1, C1QB, GSR, TLR4, ITGB1, APAF1,
TLN2, COL15A1, DRAM1, ABCB6, ETS1, APOC3, CCL2, VIM, MTHFD2, CD40LG, ADM, KRT18, FGF2, LBP, HRAS, ISG15, SCD, CCNG1, DBI, MAD2L1, SFN, RTKN, ID1, MAP3K12, PITPNC1,
PPP1R2, MAP7, SLC1A3, HSPA5, CTSS, TJP3, ODC1, EPCAM, PPIE, STAR, ANXA1, TPP2, ANXA4, MGST1, SMAD7, LMNB1, HINT1, COL3A1, MAP3K1, CDK4, IL1RN, CHEK2, HSPA1B, HSPA1A, DZIP1,
TNFRSF10C, SLC47A1, COCH, AKT2, HSP90B1, EIF4EBP1, SOD1, CD68, FKBP1B, DUSP5, AREG, GALE, APP, CST7, CYLD, CXCR4, GCLC, CCND2, SERPINE1, DTYMK, PRKAB1, MYLK, SIGMAR1, TRIB3, SLC30A1,
NUSAP1, CDH17, TYROBP, DKK3, CYC1, LCN2, UPK3A, PMP22, BTG2, MSH2, VAT1, NFATC3, DPYSL4, ID2, ALDH3A1, MAP3K5, ATM, TXNRD1, HDAC4, PERP, APOBEC3C, ACO2, DNAJA1, EDA2R, RIPK2,
FCGR2A, BIN1, CA12, TPI1, E2F3, MXI1, FANCI, CTSD, SLC22A5, CDKN3, SCUBE2, CDC25B, ERBB4, DBF4, FSHR, STK39, HSP90AA1, COL1A2, ARHGDIB, SLC25A1, ETFB, RGS1, FREM1, CASP1, BDNF,
TOP2B, DBN1, DLAT, STOM, HES1, KLF4, BECN1, GSN, CYP2C9, FOXO1, G0S2, RPS27L, CREB1, MAGEA6, GSTA4, MSN, BSG, RIMS2, PRDX5, PPM1D, HNRNPH1, ZBTB24, PLN, ITPR1, CEBPA,
LCP1, BGN, SLCO2A1, BDH1, NRP1, MCM6, IGFBP3, PHYH, EPOR, AURKA, GLOD4, SIRT1, BCL2L2, UMPS, MTOR, INSR

Link: http://ctdbase.org/detail.go?type=disease&acc=MESH:D012509
